Organism: Macaca mulatta
Source: Gene Ontology annotations
Aspect: biological process
Evidence codes: IBA biological aspect of ancestor; IEA electronic annotation

Genes annotated directly (2):
- EMP2 (epithelial membrane protein 2): involved in, IEA
- PTPRO (protein tyrosine phosphatase receptor type O): involved in, IBA; IEA

Further genes annotated to more specific terms (1):
- GAS6 (growth arrest specific 6)

GO term: regulation of glomerular filtration
Any process that modulates the frequency, rate or extent of glomerular filtration. Glomerular filtration is the process in which blood is filtered by the glomerulus into the renal tubule.
Identifier: GO:0003093
Parent terms: is a regulation of renal system process
Regulates: regulates glomerular filtration
Child terms with annotated genes: positive regulation of glomerular filtration (1)
